purine nucleoside phosphorylase deficiency
Rattus norvegicus, Rat Genome Database disease ontology annotations

A combined T cell and B cell immunodeficiency that is a rare autosomal recessive metabolic disorder that has material basis in mutation in the PNP gene and characterized mainly by decreased T-cell function.

Identifier: DOID:5813
Synonyms: deficiency of inosine phosphorylase; IMMUNODEFICIENCY DUE TO PURINE NUCLEOSIDE PHOSPHORYLASE DEFICIENCY; nucleoside phosphorylase deficiency; PNP deficiency; PNP-RELATED DISORDER
Parent terms: is a autosomal recessive disease; is a combined T cell and B cell immunodeficiency; is a purine-pyrimidine metabolic disorder
Evidence codes: ISO sequence orthology

Genes annotated directly (1):
- Pnp (purine nucleoside phosphorylase): ISO from OMIM; ISO from ClinVar PMID:11444966; ISO from CTD PMID:9403342
